Organism: Homo sapiens
Source: Harmonizome dataset Klijn et al., Nat. Biotechnol., 2015 Cell Line Gene Expression Profiles
Set type: cell line
Association: gene-cell line associations by differential expression of gene across cell lines
Measurement: gene expression by RNA-seq

High expression (932):
SNRPB2 RGS3 PHACTR1 PTS TOR1A LINC00310 SPEF1 NUBP1 LOC728730 ATP6V1B2 AFG1L ENDOD1 LLPH EIF3I SNX10 SLC67A1-AS CFAP20DC CYP2U1 BCAS3 HTR2B MRPS33 TMEM126A PIP4P2 PCDHGA12 RP9
BOLA2B EXOC2 DYNLL1 PCDHGB4 PCDHGB1 SURF4 PRNP PCDHGA1 PCDHGA6 LRP12 PCDHGB6 PCDHGA9 PCDHGA5 POLR3G PCDHGB5 PCDHGA3 GLB1L PCDHGA8 PCDHGA10 PAK1IP1 PCDHGC4 GTF3C6 RPF2 PCDHGC5 GPNMB
PCDHGA7 PCDHGB3 PCDHGA4 MALSU1 PCDHGA2 TVP23A PCDHGB2 ELOC QDPR PCDHGC3 CD109 PCDHGB7 ECHDC1 INPP4B CHCHD3 GAL3ST4 LOC646778 PCDHGA11 SPIN2A DHRSX RPL23AP7 NTMT1 MED27 PIGP SEPTIN7
DCPS HARS1 FARS2 CENPW MLYCD AIFM1 NHEJ1 RP9P OSTF1 GUSBP1 FCMR CCNQ BCYRN1 YWHAZ HMGXB3 ZCCHC9 BAIAP2L2 SMIM30 SKP1P2 SGK1 LOC493754 POLR2F MFSD12 HSP90AA4P CDK5R1
AP1S2 ST3GAL4 EARS2 PNO1 CRSP8P RRP36 TOMM7 GMPR RPS27L SPATA1 SNX30 CDK2AP1 POLR2C SCFD2 FASTKD4 LYRM2 SLC25A5 CAND1 RPL23AP82 LBX2 STK4-DT BST1 NTAN1 COQ3 MIR3656
IL12RB2 FRMD4A ANKRD28 FOXD2 ZBED1 SAP30 SNORD36A NOMO3 DOLK LUZP6 MTPN PRKACB CATSPER1 CRTAP GYG1 LYRM4 OSTM1 SLC35B3 LOC100506136 CTNNBL1 CBR3 TRPV2 KGD4 UBXN8 MIR4754
SNORD67 VPS4A C9orf78 FLJ21408 GSN KLF9 MRPL15 FAM89A SNX17 SIRAL1 INTS9 CYB561D2 DSTYK ERCC1 TKTL1 MRPL40 MRPL41 PDZD11 LBX2-AS1 COPZ2 MIR1182 RABEPK FAM167B CYCS MAD2L1BP
TRUB2 TOMM22 DBNL ATP6V1F ZNF106 RASSF3 TAMALIN CBR3-AS1 DCTN6 LTV1 HUS1 DYRK2 PHLDA2 DYNLRB1 TIGAR SERGEF SPMIP4 BTG3 FARSB CREBL2 PPP2R2A CIDECP1 RFC2 CCT8 RCAN1
ATP5PF ZC3H7A INTS12 GTF2E2 CERT1 SSU72 ST7-AS1 RWDD1 RPS17 TACR2 MIP GALM BBS12 STARD3NL ACP5 SBDS CBFB RFTN2 LSMEM2 COA4 NHSL1-AS1 PSMB7 SPARCL1 TMTC2 APOLD1
MIR4647 NDUFAF5 POLR3K POLR1F ARMC9 SLC27A4 CBR1 SASH1 PSMC2 TRAPPC4 CD99 NKIRAS1 NDUFAF2 BOLA3 PSMD8 CRYZL1 MOCS2 MAP1LC3B2 RNF14 SNORA5C SLC43A3 LPXN ACSBG1 XRCC4 ATP6V0E1
FBXL9P TBCA ARL2BP PCOTH GULP1 GNPDA1 LOC407835 JAZF1 MAD1L1 RNF145 ITGB5 EIF3IP1 LINC01588 UMAD1 SEPSECS-DT TMEM14C BRI3 DDX56 STRADB DEXI ZSWIM7 ATP5F1EP2 LOC100507306 TIMM10 SEM1
ATP1B3 USP27X-DT ITGB8 SLC25A32 C1QTNF9B CALU FKBP15 PSMD9 BYSL SNORD119 PTRH2 SLC18B1 PIP4K2A MOSMO NDUFB2 GPR19 RNF125 ZBED8L SSR1 NUDT9 NDUFAF4 AFAP1L1 EOGT RPS15 ZC3HC1
SNRPC LOC341056 PPP1R15A SHBG APEH UBE2MP1 GOLGA7B SLC35B2 ARSB KHDRBS3 ARHGAP5-AS1 SAR1B NFATC2 BMS1P20 FAXC LOC728024 RENBP SHCBP1 MON1A LOC100506014 LAMTOR1 PARVA MORN2 VDAC1 LOC100506860
CDK5 AASDHPPT ACTR3 AK1 LOC100287015 TPI1P2 HMOX2 FAABTP COPS7A ECI2 DYDC2 FKBP1A STX8 SRA1 NDUFAF8 NDUFA8 GEMIN6 ATP6V1E1 GFOD1 KAT2B CD63 DUSP19 ABCF2 TRAF1 GPAT4
PLOD3 TEX56P SLIRP GSS MLANA ADCK2 SSBP1 SNAPC2 EEF1E1 CITED1 URGCP-MRPS24 ALG8 ABCB9 PIPOX BACE2 PIH1D2 EIF5AL1 SERPINE2 ORAI1 MC1R CRPPA CCT2 COQ10B HINT1 YRDC
TP53RK CD4 PSMA2 RRAGD RXYLT1 BIN3 PTTG1 RAB8B SBDSP1 YAE1 RAB38 RPP40 CBX3 TRAPPC2L MRPL17 VAMP5 TANGO2 IL1RAP MAGOHB C19orf53 LOC257396 PSMG1 VPS37B KLHL7 SLC66A1
CPM PIGY MAGED2 HEXB MRPS28 SDCBP SLC24A5 UBB MEA1 OGFOD1 MRPS24 TBK1 MRTO4 SKIC8 HSPA4 EMC3 DACT3 LSM3 TBC1D16 ZNF706 HCCS LOXL3 LRGUK MDH2 MIA-RAB4B
LAMTOR4 PPP6C ZC3H13 TMEM109 RHOQ LOC100133286 TTYH2 RPP30 KANK1 LRRC46 NIP7 NDUFV3 SDHB SRM SNORD125 SSR4P1 BACH1 LEPROTL1 CERK PPM1N AMZ2 ATOX1 NES EIF4H ELOF1
SLC23A2 TPMT BCAP29 CNTF MITF RTN4IP1 SH3BGRL3 PIGH THUMPD3 BFAR UBE3C PHF19 TIGD6 MRPL39 TCTN3 ARHGAP42 PIGF MRPL54 POMP ANXA5 RINT1 FANCB CCT6A ARPC4 AGA
RPEL1 RPL23P8 MIR3653 LINC01023 SHROOM2 EFCAB10 CTSK SNORA71E LDLRAD3 ARPC1A NAMPT TAS2R14 MYO5A POFUT3 GPM6B MLX PLP2 SLC25A6 C1QBP CCT7 B4GALT6 TEKTIP1 DTWD2 AGK RNASEK
TIMMDC1 GAB2 ETV1 MAP1LC3B CMC1 SNHG16 LMNA PDCL3 MALINC1 GSTO1 INPP5F EEF1E1-BLOC1S5 FMC1 ST7 PBK SLC25A5-AS1 CEP41 HERC3 ZPR1 SMIM7 S1PR2 COMMD10 MIR1307 RGS2 SLC25A33
PARVB NNT-AS1 ST7-AS2 TNPO3 IMPA1 POGLUT3 CCDC15 ALG9 MIMS1 ARL6IP5 LYSET LRRIQ3 IDH3A ARSK ZSCAN21 PRR34 MOSPD2 TMEM65 CIDEC NDUFA11 C11orf24 UGP2 RTL8A ZNF697 SEC13
DNLZ PTGDR2 FNTB FAM3A ANKRD50 NRCAM AGPAT1 INTS15 LOC646903 C16orf95 SLC7A8 HARBI1 STAM VAMP7 CSNK2A3 ETV2 SAT2 SMS PPP5D1P BAX SNORD1A LGALS1 SLC35G1 LOC643387 PINX1
EIF4A1 HEMK2 BSX PHYH BCL2A1 ST7-OT3 NGFR BLVRA KLHL41 THEM4 PDXP RGS20 DAD1 APOO EIF3CL CSPG4 PARK7 THAP1 TBC1D7 EMG1 MAPK1 CHURC1-FNTB MIR3605 PRDX4 TMEM120A
C3orf18 SVIP LOC100506674 NT5DC1 SRI DNAJC30 DONSON PMP22 MEGF9 MTLN MRPL32 COXFA4 CMC2 NDUFAF6 TARS3 TAOK3 ITPK1 PDAP1 EI24 P2RX6 IFT46 LSM10 SDC3 ARMC10 MCUR1
STYXL1 SNHG9 PHOX2A STX12 BLOC1S5-TXNDC5 RPL38 LAMP2 PYGB RPL39 FDFT1 AKAP6 TMEM167A RAB5C UBL5 MAP3K3 TXNDC5 SNRNP48 TEX2 MFAP3L SHC4 PMS2P5 CIAPIN1 GTF2H2C_2 ZNG1E MRPS23
CYP27A1 RNF216P1 ABRACL CAPZA2 KXD1 NAA20 PSEN2 HTATSF1P2 PRR34-AS1 TFAP2A SNAP29 DGCR11 TMX4 LSM2 SNORA68 FAM50A SNORD16 NEIL2 DNAJC8 SLC25A11 MPDU1 GTF2H2 TMBIM4 PREP KCTD9
NDUFA6 ATP6V0D1 DUSP14 FAM78A RPUSD3 TMEM200B ZNF654 URGCP UBTD1 CIBAR1 CMSS1 MIR1244-2 SNORD24 POP4 NDUFS4 RNGTT NEU1 BTBD3 UBE2L3 STARD13 DTNBP1 SRFBP1 STX7 CYBRD1 REP15
NCK2 SEC22A MARCKS SNORD17 ZCCHC17 HMG20B RAB3IL1 LOC100289092 C10orf88 CIAO2B AP5S1 LRRC59 UTP18 NDUFA9 DLAT SAAL1 TEX264 CAPN3 LSM5 SLC1A4 R3HCC1 PMS2P4 NRL DDX31 SNRPD2
ANKRD39 SZRD1 IRS2 GPD2 UBA52 PPFIBP1 LOC100289495 LINC00673 MIR3911 DGUOK SIL1 HS1BP3 FDX1 POLR3D RBIS CCDC175 WIPF1 ZNF438 LOC100129034 DCAF13 SDHD MIR423 CCNE2 MPC1 HSPA2
ASB6 SOD1 QTMAN ATP5MF MMP25 OTUD6B ANAPC13 RPS3 CYREN DUSP4 KCNN3 VPS37A LOC100505564 MRPS12 FEZ1 PPP3CC ECM1 UFD1 TBL2 NOMO2 EHD4 NIT2 LOC100506325 TIMM50 CKMT2
GDF15 LPCAT2 MED19 HPCAL1 WWTR1 PIGA EIF5A2 FAH SCOC-AS1 SNX3 CNST SENP3-EIF4A1 TMX1 LSM1 ORC5 DEF8 TCEAL8 CMC4 C6orf52 STRIP2 MBNL3 LHFPL2 COPRS SURF1 GLO1
MTERF3 GRPEL1 SNX24 C22orf15 SYNGR1 DBI PSMG3 COPS6 SNX2 RIPK1 LOC649330 RBM3 SPRY4 SNORD96A HAUS7 MIR635 CCZ1 ALG6 MMADHC ATP6V1C1 ATRAID SLC35B4 SNORD37 SMIM15 MRPL35
PSMC4 GCSH COX7B ZNF576 TRAF3IP2 PPP2R3B CARD8 MRPL28 LIPE POLD2 TMPRSS5 TMCC2 GYG2 TSLIG3A MRPL51 COA6 COA3 BORCS8 MYEOV NSDHL NUP35 ACTR1A RBM18 SGCE NAPEPLD
DDX19B TMEM121 LOC644762 TRIAP1 PCDH12 RIOK1 ADAM19 UFSP1 SWI5 PPP2R5D UTP15 YTHDF2 TUBB2A ABHD6 NDUFAB1 POLE4 TSGA13 RGS9BP EXOSC4 POP5 AIMP2 MECP2 PNPO SCG2 HSBP1
HNRNPCL1 FAM174C GGH LAP3 FUCA2 PGM2 PTRH1 SHQ1 POLR1C ATP1A1 CCDC86 A1BG TACO1 ZDHHC4 ZMPSTE24 GPR3 SH3BP1 RPL7 CRYBB2P1 GLRX2 SPRY2 NUP42 RNASEK-C17orf49 RELL2 SNORA53
MTERF1 NME1 PLPP1 COX17 RRP9 EMP3 EMILIN1 TMEM70 MTFR2 MCTS1 M6PR SPSB1 HELZ CIMIP2A PITRM1 SNHG17 EEF2KMT OPN1SW BUD31 NMRK1 LOC440028 VESTAR MRPL44 GPR137B MYDGF
MIRLET7BHG RASSF8 SNORD62B EPS8 SMPD1 MIMS2 HSD17B11

Low expression (651):
MIR3916 TSSK4 MTMR3 NEB SLFNL1 NBPF12 FAN1 VPS13A KIF20B TGM1 CRACR2B CACNA2D2 PCNX3 TLK1 KCTD5 NRG4 VPS13A-AS1 BMS1P4 TTC41P EP400 NLRC4 TRA2A SDHAP2 PLA2G4B BAZ2A
MYO15B GOLGA2P5 VWA5B2 KLRA1P LRRC69 FAM86HP POLE DGKD UBXN2B SFI1 PMS2P9 TBC1D3 MMP19 NR2C1 ITIH4 ANKZF1 DENND6B POU2F2 DALRD3 ZNF740 ZNF296 TUG1 HECTD4 ATXN2 CFLAR
SLC16A13 BAZ2B RPRD1A FAM229A LOC100506411 DYNLT3 SELENOO C15orf62 EZR ECPAS APBB2 UBXN4 FBRSL1 LIPA MAP3K14-AS1 ZNF35 WDR6 ZBTB5 GKAP1 JMJD7-PLA2G4B C2orf68 CHKB-CPT1B CHD2 AKR1A1 CELF1
CHKB ARHGAP27P1 THBS3 ZNF638 ZNF638-IT1 GBA2 TET3 ARFIP2 SUDS3 RBKS C17orf107 SPATA25 PLAC8L1 FP6628 RHPN1 CFAP44 GIGYF2 MPL TRERF1 FAM120A LOC100131373 BPTF SART3 ANAPC7 GLIPR2 OPLAH
DYRK1B IFIT5 ITGAM ASPRV1 HCG27 BTBD8 CCDC87 CNKSR1 SP1 CABYR NPIPB5 FAM120AOS SGSM2 TUBGCP6 LOC100132731 LOC100128653 SCCPDH ZDHHC23 NUMA1 KANSL1 NIPSNAP1 ARHGAP30 MAP3K9 LINC01347 MPZL1
BRD1 CATSPER3 MKRN2OS DRC2 MIR324 GCNT7 SLC25A25-AS1 MED13L EOLA2-DT TPR C2CD2 CDK5RAP3 PAN2 CFLAR-AS1 GOLGB1 ZNHIT6 CHTOP GOLGA3 HSDL2-AS1 KMT5C DLX4 SCAF11 TRIM66 SMAD9 KIF28P
LOC256880 SLC38A1 SMARCC2 SNORD42B PHACTR4 LRSAM1 YY1AP1 NBEAL2 CDH4 FAM193B MIR1254-1 SLC2A4 PHGDH MCUB ZC3H11A MGC15705 MZF1 LINC01000 NCOR2 ATG16L2 PPIP5K1 LOC100287497 EP400P1 CCDC57 ZBED6
MYO18A CTC1 PAWR AIG1 ADGRG4 PRRC2C DNAH6 PARGP1 YEATS2 SDHAP1 ASB16 PPP1R27 RASIP1 ANKLE2 VPS39 DMAP1 CPSF1 CDHR2 LMTK3 GOLPH3L CEP192 FAM151A LATS1 QRICH2 RAD51-AS1
C8G LINC02878 ACTR1B ATP8A1 ADAM32 PCMTD2 MAP3K14 GNMT TBC1D10C LIME1 LENG8 ACADVL ADAMTS6 SCARF1 ZNF692 MIR3934 ADAR EML4 BLTP1 TNFRSF6B RPRD2 AGER INO80 RAB3IP TRIM52
TAB2 CREB1 LPCAT4 MNMIP1 PRKD2 HERC2P9 AK7 VHL KCNMB4 MYO1H EMID1 WDR90 KCNIP2-AS1 ANKRD10-IT1 LINC00933 CDK3 HIPK1 ARID1B CLSTN3 PRR14L TP53BP1 NAA40 ELMO3 MYH15 MIR4712
SYVN1 NKTR KLHDC2 SNORD42A GOLGA8B OCLN ANKRD12 LINC00471 PXMP2 CDHR5 LZTR1 CAB39 RECQL5 PER1 TMEM45B BBS1 MDM4 NAAA CAMK2G LOC653712 REV1 SLTM FAM227A MIA3 MYL6B
MTA1 DNAH7 TAF1 CLK2 RAB26 GLTPD2 PTBP2 LRRC8E POGZ SH2D3A MAGI3 SRSF5 PITPNM1 LOC100131564 LTA4H ATP2A3 GON4L CIMAP1B PRSS27 PCSK4 PHF12 CCDC142 SS18L1 MED12 GALNT6
PMEL CCDC191 FUT2 ATG4B KDM2A KLC4 HDGF SPSB3 CLDN20 GTPBP2 SETDB1 INO80D GCHFR WFIKKN1 PPIG MALAT1 MAP7D2 AMT PAQR6 SNHG28 GRIPAP1 N4BP2 POLR1HASP CCDC150 GOLGA8A
DCAF12 KLLN FCSK NOXA1 EHMT2 HOOK2 STX18-AS1 MAP4K5 PRKAB2 CYP2D7 NOXRED1 SLC9A7 FOXJ3 LOC100289511 ZNF587 RUSC1 HAUS5 PATJ SIX4 ACOT11 ACIN1 ZNF815P DIDO1 MIR590 SAMD12
PRRT2 TTYH1 MSS51 MTF2 SLC23A3 ZNF609 SBF1 STX16 LHX4-AS1 ZBTB32 INSRR VEZT ESAM LOC100506486 LOC729088 CSAD LOC100506753 EIF1B-AS1 ZGLP1 SEPTIN2 TPBG NHLH1 ZNF644 ZNF33B MIER1
C4orf36 SFSWAP EPHA4 TMEM25 MBTD1 ZNF770 ANP32A-IT1 YY1 ARHGAP27 TNXB NME7 SPPL2B ALDH2 STAC3 NIPBL TMEM266 SAPCD1 DVL3 PTOV1-AS1 CFAP43 ROR1 PPP1R26-AS1 SDR39U1 GRK2 CRTC2
FER1L4 SNORD19 SPEN SAP25 SLC16A8 ZNF76 FCHO1 LRP5L ZKSCAN8P1 LINC02210 CCDC88C LGALS8-AS1 ABCA3 WDR18 ARHGAP11B RIOK3 HECW2 SCAND2P MIR7-1 AMPD3 CALCOCO1 IFIT2 ZNF467 GGT1 ARID3B
GPBP1L1 AQR MUC20 MIR3153 PRO0611 SIKE1 FLNB AK4 GNG13 SEMA4G ASH1L-AS1 LOC150776 CAPN11 IL18BP MIR1291 PACS2 TMOD4 TONSL UBTF BICRA LOC90834 MIR186 CHMP1B TMEM240 PILRB
KMT2D CHD6 TMEM198B RTF1 CPT1B ZNF169 LOC100093631 UPF3B CLUHP3 SORL1 ZNF592 TEP1 MORN1 LOC100129033 FLJ38717 C9orf152 RSKR OGT LINC00652 CNOT12 TMSB4X STK25 INTS6-AS1 ELFN2 USP49
ATXN7L3 OCIAD2 DDX51 TKFC DMTF1 ACVR2B-AS1 TET2 SAMD10 GRAMD1C KDM6B MFAP1 KLHDC4 PKD1P1 OTULINL MAGI1 LOC100506124 LOC344967 SCART1 SIPA1L3 CEP95 MIR2110 ANKRD36 ERMP1 DDAH2 KMT2B
RBM44 PCNT BOD1L1 SYMPK RITA1 SNHG12 ARID2 BRAP RAET1G SEC31B TMPO MARK2 ZBTB2 SCARNA13 KNL1 RNF168 HYCC2 MAN1A1 TMC3 ALX3 UBE2E2 ATXN3 CTDSP2 FLJ22184 KCND1
ROCK1 ARHGEF4 RGP1 LAMA5 FBXO21 BIRC6 CAMSAP3 RBBP6 GDPD3 SRRM2 SETD5 CXADR USP24 NLRP1 SRSF11 ANKRD10 GIGYF1 ENO4 JMJD7 BRD4 TIMELESS SSPOP NOS1AP SPATA32 BMPR1A
FAAH SEMA4B NEBL PKLR ZSWIM1 NBEAL1 ZNF397 MIR637 EID3 GCC2 HDAC10 TUT4 BRD8 NMU ARGLU1 TM7SF2 UBE3B DLG4 SASS6 PKD1 ERMAP ASH1L TMEM86B CCNL2 IFT54
LOC100653137 CLYBL DCP2 TMEM181 IFT140 SYNJ2 AVIL OBSCN KIAA1958 NCBP3 PIK3CA RNF44 HIVEP1 RTN3 DENND11 GGN NFKBIA CFAP210 ZNF335 LOC441124 CAPN10 PLCXD2 AKAP13 PPP1R12A DNAH5
CBX5 DNAH12 CFAP69 NFE2L3 XPNPEP3 IP6K2 KCNIP2 ATF4 UBAP1 INSIG2 R3HDM2 ZNF687 LOC100505620 ZNF789 RPH3AL TRIM59 MCL1 BDP1 CYSRT1 CATSPERQ UNKL ULK1 PROCA1 MAPKAPK5 MIR106B
HERC2P2 NR3C2 LOC100508782 PRKCI HSD3B7 LETMD1 SATB1 ACSF2 TMEM150C PODXL ACE ARFGEF3 LOC692247 DCAF16 WHAMMP1 ADAM1A SETD1B XKR8 CERS6 GPATCH8 TAS2R5 KIFC2 TUBA4A JAKMIP3 CLPX

Gene list: 537 MEL
cell line derived from skin (Klijn et al., Nat. Biotechnol., 2015)
